NCI-H2023
Homo sapiens, Harmonizome dataset COSMIC Cell Line Gene Mutation Profiles

disease: adenocarcinoma; non-small cell lung cancer (lung primary) (Cell Line Ontology, CLO_0008039)

Set type: cell line
Association: gene-cell line associations by mutation of gene in cell line
Measurement: gene mutation by data aggregation

Genes (802):
A2ML1, AADACL4, ABCA12, ABCA13, ABCA3, ABCA4, ABCA5, ABCA6, ABCA7, ABCA8, ABCC1, ABCC9, ABCG1, ACSM1, ACSM3, ACSS3, ACTR8, ADAM17, ADAM18, ADAMTS16, ADAMTS5, ADAMTSL2, ADD2, ADGRB1, ADGRE5,
ADGRF4, AK9, AKT2, AMBRA1, AMOTL1, ANGPT4, ANK2, ANKFN1, ANKLE2, ANKRD30A, ANKS4B, ANO5, ANXA4, APC, APEX1, APLNR, APP, ARAP2, ARFGEF2, ARHGAP17, ARHGAP24, ARHGAP32, ARHGAP33, ARHGEF1, ARHGEF4,
ARMC3, ARR3, ASH1L, ASPH, ASPM, ASTN2, ATG4C, ATP10B, ATP1A2, ATP1B3, ATP2B2, ATP6V0D2, ATP8A1, ATRN, BAHCC1, BAIAP2, BAIAP3, BCL11B, BCLAF1, BICD2, BIRC6, BLTP1, BLTP3B, BMP7, BMPER,
BOC, BPI, BPIFC, BRSK1, BZW1, C2CD3, CACNA1C, CACNA1E, CACNA1G, CALD1, CALN1, CAPN5, CAPRIN2, CARMIL3, CASKIN2, CASZ1, CBLC, CBR1, CCDC30, CCDC69, CCHCR1, CCKAR, CCN5, CCT8L2, CD163L1,
CD1E, CD209, CD22, CD7, CD79B, CD96, CDCA2, CDH10, CDH23, CDK11A, CDRT15L2, CEP135, CEP19, CEP295, CEP43, CEP89, CFAP46, CFAP65, CFAP70, CFI, CHD5, CHRDL2, CILP2, CLCN1, CLCNKB,
CLPTM1, CNGA4, CNOT1, CNTN4, CNTN5, CNTNAP5, COBLL1, COL11A2, COL19A1, COL21A1, COL5A2, COL6A2, COL6A6, COPS2, COQ8A, CORO2A, CPNE8, CR1, CRACD, CRYBB3, CSHL1, CSMD3, CST7, CTAGE1, CTNNA2,
CTNNA3, CTNND2, CUBN, CUTC, CYLC1, CYP7B1, DAG1, DBH, DCAF12L2, DCDC1, DCHS1, DCHS2, DCST1, DDX56, DEDD2, DEPDC7, DGKB, DIABLO, DIAPH3, DIRAS3, DISP3, DLC1, DLGAP2, DLST, DMAC2L,
DMGDH, DMRT3, DNAH10, DNAH11, DNAH3, DNAH5, DNAH9, DNM3, DOCK10, DOCK2, DOCK5, DPP3, DSCAML1, DSPP, DYM, EDIL3, EGLN3, EHBP1, EHMT2, EIF2AK3, EIF4B, ENDOU, ENPEP, EPB41L2, EPHA5,
EPYC, ERBB4, ERV3-1, EVPL, EWSR1, EYS, FAM110B, FAM117A, FAM168A, FAM193A, FAM234B, FAM86C1P, FAM89B, FAT1, FAT3, FBN1, FBXW5, FCER2, FCGBP, FCRL5, FECH, FER, FGFR2, FGFR3, FIBIN,
FLG, FLG2, FLT3LG, FMR1NB, FOXF1, FOXG1, FREM3, FRG1, FRG1BP, FRY, FSHR, FSIP2, FSTL4, FSTL5, FUBP1, GAB4, GABBR2, GABRA2, GABRB1, GABRG1, GABRR2, GADL1, GAL3ST3, GALP, GANC,
GAP43, GAREM1, GATAD2A, GBP6, GCC1, GDF2, GDF6, GDPD4, GEMIN5, GGCX, GLE1, GLI2, GLP2R, GLTPD2, GMNC, GNAL, GOLGA6B, GON4L, GPATCH8, GPBP1, GPC5, GPR108, GRIK1, GRXCR1, GTF2IRD1,
GTPBP4, GUSB, GYPE, H3-7, HCFC1R1, HDAC9, HEATR5B, HECTD1, HES3, HGF, HIRA, HIVEP1, HIVEP3, HKDC1, HMCN1, HMX3, HOXB13, HOXC6, HOXD13, HSF5, HSP90AB1, HSPG2, HSPH1, HTATSF1, HTR7,
HTT, HYDIN, ICE1, IFT122, IFT43, IFT54, IFT80, IGSF1, IGSF10, IGSF22, IKBIP, IL10RA, IL2, IL23R, INHBB, INPP5B, INPP5J, INTS9, INVS, IQSEC3, IRAG1, IRS4, ITGAM, ITGB4, ITGB7,
ITK, JAKMIP1, KATNIP, KCNF1, KCNJ5, KCNJ8, KCNMB2, KCNQ3, KCNT1, KCTD3, KDR, KEAP1, KIAA1755, KIF1A, KIR3DL1, KIR3DL2, KIT, KLHL29, KLHL30, KLHL41, KLK13, KMT2C, KRT33A, KRT6A, KRT73,
KRT75, KRT85, KRTAP5-2, KRTAP5-7, LAMB4, LAMP3, LGALS7, LGI3, LILRB4, LIME1, LLGL1, LRFN5, LRGUK, LRP1, LRP4, LRRC18, LRRC45, LRRC8C, LSM14A, LUM, LYST, LYZL6, MAP2K7, MAP3K12, MAP4K2,
MAP6, MAP7D3, MAS1, MASP1, MASTL, MAU2, MCC, MCCC1, MCUB, MDC1, MED30, MEIS1, MERTK, METTL4, MGAM, MGAT4C, MINDY3, MMADHC, MMEL1, MMP16, MNX1, MOG, MORC1, MROH2B, MRPL32,
MRPL48, MSH4, MSL2, MST1R, MTG1, MTIF2, MTUS2, MUC12, MUC16, MUC21, MUC4, MUC5AC, MUC5B, MUC6, MXRA5, MYH14, MYH4, MYLK, MYO10, MYO16, MYO18B, MYO1C, MZF1, NAT9, NBEAL1,
NBL1, NCAM2, NCKAP5L, NCOA5, NDST1, NDST4, NELL2, NFKBIZ, NIBAN1, NICN1, NKTR, NLRP11, NLRP2, NLRP3, NLRP4, NLRP9, NMUR2, NOX3, NPHP4, NQO1, NRG1, NRXN2, NSD2, NTF4, NTRK1,
NUBP1, NUBP2, NUDT18, NXPE4, NYNRIN, OBSL1, ODAD1, OLFM3, OLIG2, OPCML, OPN4, OR10H4, OR11L1, OR13C3, OR1M1, OR2T2, OR4C13, OR4C15, OR51B4, OR52A1, OR52K2, OR52N5, OR5F1, OR5J2, OR5T1,
OR6N1, OR6S1, OR8H3, OR8U1, OTC, OTOGL, OTX2, OVCH2, OVGP1, PADI2, PAPPA2, PAQR8, PATJ, PAX2, PAX6, PBLD, PCDH10, PCDH18, PCDHB13, PCDHB7, PCDHGA12, PCDHGB2, PCDHGB3, PCLO, PDCD11,
PDE3A, PDE3B, PDE4DIP, PDE5A, PDGFRB, PDZD2, PDZD4, PDZRN3, PER3, PGAM2, PGM2L1, PGR, PHACTR3, PHC1P1, PHF10, PICALM, PIF1, PIWIL2, PKD1L1, PKDREJ, PKHD1, PLA2G4C, PLCB3, PLCD4, PLEKHA4,
PLEKHG1, PLXNA1, PNLIPRP1, PNLIPRP3, PNPLA3, POF1B, POLQ, POLR2B, POTED, POTEH, PPFIA2, PPIL6, PPP1R14C, PPP1R21, PPP2R2C, PPP3R2, PRAME, PRDM15, PRKCA, PRR14L, PSG2, PSG3, PSG9, PTGIS, PTGR3,
PTPRD, PTPRS, PUM3, PXDN, QRFPR, RABEP1, RAG2, RANBP2, RAPGEF5, RASGEF1C, RASL11B, RB1CC1, RBM22, RBMXL3, RELCH, RELN, RERE, RFPL3, RFX6, RGS6, ROBO2, ROR2, RP1, RPAP3, RPGRIP1,
RPL15, RPL29, RPS10, RPS6KB1, RRBP1, RSF1, RSPH4A, RTN4, RTTN, RYR1, RYR2, SACS, SALL3, SAP30, SATL1, SBNO2, SCARA5, SCN4A, SCNN1B, SCRIB, SEC24B, SEL1L, SELE, SEMA4A, SERPINA12,
SERPINA5, SERPINI1, SGSM1, SH3RF3, SHANK1, SHCBP1L, SIDT1, SIK1, SLAMF1, SLC12A5, SLC14A2, SLC15A1, SLC23A3, SLC25A31, SLC26A6, SLC2A6, SLC30A10, SLC41A3, SLC44A1, SLC4A8, SLC5A1, SLC5A8, SLC5A9, SLC6A2, SLC7A14,
SLC7A7, SLC8A1, SLC9A2, SLC9C1, SLCO1A2, SLITRK3, SMARCA4, SMARCAD1, SMPD4, SNAP91, SNX30, SOBP, SORCS3, SOS1, SOS2, SOX9, SPATC1, SPEN, SPO11, SPOCD1, SPRR2E, SPTA1, SPTBN4, SRP72, ST14,
ST6GALNAC5, ST8SIA2, STARD7, STAT6, STK31, STK32B, STRA8, STRIP1, STS, STX1A, STX2, SULF1, SUN1, SUPT5H, SVIL, SVOPL, SYCP1, SYNE2, SYNJ2, SYT6, TAF1C, TAF1L, TAOK2, TBC1D31, TCF20,
TCL1A, TCN2, TECRL, TECTA, TENM1, TESK2, TGFB1, TGFBRAP1, TGM3, TGS1, THAP4, THEMIS, THSD7B, TIPARP, TLE4, TM4SF5, TMC2, TMEFF2, TMEM117, TMEM131, TMEM132E, TMPRSS3, TNR, TNXB, TOGARAM2,
TOP3B, TP53, TPR, TPTE, TRAF7, TRAM1L1, TRDMT1, TRIAP1, TRIM45, TRIM50, TRIM56, TRMT2A, TRPC5, TRPM4, TRPS1, TRPV5, TRRAP, TRUB2, TSHZ2, TSPOAP1, TTC17, TTC39A, TTC6, TTC7B, TTN,
TUBA3D, TUBB2B, TXNDC2, UBR2, UGT1A7, UGT2A1, UGT2B10, UGT3A2, UHRF1, UMODL1, UPF2, USH2A, USP19, USP43, USP54, UTRN, UXS1, VMO1, VPS13B, VPS35, VWA2, VWA5B2, VWDE, VWF, WDFY3,
WDR11, WDR17, WDR4, WDR49, WDR59, WDR91, WFDC8, WNT11, WSCD2, XDH, XKR3, YAP1, YARS1, ZACN, ZBTB20, ZBTB37, ZCCHC13, ZFHX4, ZFPM2, ZHX3, ZKSCAN2, ZMYM6, ZNF200, ZNF235, ZNF266,
ZNF285, ZNF311, ZNF324B, ZNF397, ZNF45, ZNF487, ZNF493, ZNF507, ZNF512, ZNF521, ZNF527, ZNF532, ZNF568, ZNF585B, ZNF608, ZNF611, ZNF630, ZNF644, ZNF716, ZNF746, ZNF788P, ZNF805, ZNF823, ZNF827, ZP2,
ZSCAN21, ZSCAN5DP
